Organism: Homo sapiens
Source: Probes & Drugs

Targets (8):
- AMPC: biochemical pActivity 4.95
- CYP2B6 (cytochrome P450 family 2 subfamily B member 6): biochemical pActivity 5.16
- CYP2C19 (cytochrome P450 family 2 subfamily C member 19): biochemical pActivity 5.52
- KDM1A (lysine demethylase 1A): biochemical pActivity 4.68; cellular pActivity 4.39
- KDM1B (lysine demethylase 1B): biochemical pActivity 4.46
- MAOA (monoamine oxidase A): biochemical pActivity 4.94; cellular pActivity 5.38
- MAOB (monoamine oxidase B): biochemical pActivity 5.2; cellular pActivity 5.46
- TAAR1 (trace amine associated receptor 1): cellular pActivity 5.82

Compound: TRANYLCYPROMINE
